Organism: Xenopus tropicalis
Source: Alliance of Genome Resources disease annotations
Evidence codes: IEA electronic annotation

Associated genes (1):
- crb2 (crumbs 2, cell polarity complex component): implicated via orthology, IEA based on CRB2 (Hsa)

Disease: focal segmental glomerulosclerosis 9
A focal segmental glomerulosclerosis that has material basis in an autosomal recessive mutation of the CRB2 gene on chromosome 9q33.3.
Identifier: DOID:0111134
Synonyms: FSGS9
Parent terms: is a autosomal recessive disease; is a focal segmental glomerulosclerosis
